Organism: Caenorhabditis elegans
Source: WormBase phenotype annotations

Genes whose perturbation gives this phenotype (1):
- che-3 (Cytoplasmic dynein 2 heavy chain 1): (allele) WBPaper00027116

Phenotype: amphid channel cilia bulbous
The dendritic processes that normally extend through the amphid sensillum pore to the outside are truncated and have swollen ends as opposed to the extended and finger-like tips of channel cilia in control animals.
Identifier: WBPhenotype:0001254
Parent terms: is a amphid channel cilia morphology variant
